# Deficiency Of Oxidase

Organism: Homo sapiens
Source: Harmonizome dataset DisGeNET Gene-Disease Associations
Set type: disease
Association: gene-disease associations curated from genetic association studies
Measurement: genetic association by data aggregation from genome-wide association and other genetic association studies

Genes (7):
ALDH7A1, DECR1, FAH, MSRA, PLPBP, PNPO, POR

Link: https://www.disgenet.org/browser/0/1/0/C1291312
